# MAPK Targets/ Nuclear Events Mediated By MAP Kinases R-HSA-450282

Organism: Homo sapiens
Source: Enrichr library Reactome 2022
Set type: genes taking part in a curated pathway
Resource: https://reactome.org/download-data

Genes (30):
- CREB1 (cAMP responsive element binding protein 1)
- DUSP3 (dual specificity phosphatase 3)
- DUSP4 (dual specificity phosphatase 4)
- DUSP6 (dual specificity phosphatase 6)
- DUSP7 (dual specificity phosphatase 7)
- FOS (Fos proto-oncogene, AP-1 transcription factor subunit)
- GDNF (glial cell derived neurotrophic factor)
- JUN (Jun proto-oncogene, AP-1 transcription factor subunit)
- KCNH8 (potassium voltage-gated channel subfamily H member 8)
- MAPK1 (mitogen-activated protein kinase 1)
- MAPK10 (mitogen-activated protein kinase 10)
- MAPK11 (mitogen-activated protein kinase 11)
- MAPK14 (mitogen-activated protein kinase 14)
- MAPK3 (mitogen-activated protein kinase 3)
- MAPK7 (mitogen-activated protein kinase 7)
- MAPK8 (mitogen-activated protein kinase 8)
- MAPK9 (mitogen-activated protein kinase 9)
- MAPKAPK2 (MAPK activated protein kinase 2)
- MEF2A (myocyte enhancer factor 2A)
- MEF2C (myocyte enhancer factor 2C)
- PPP2CA (protein phosphatase 2 catalytic subunit alpha)
- PPP2CB (protein phosphatase 2 catalytic subunit beta)
- PPP2R1A (protein phosphatase 2 scaffold subunit Aalpha)
- PPP2R1B (protein phosphatase 2 scaffold subunit Abeta)
- PPP2R5D (protein phosphatase 2 regulatory subunit B'delta)
- RPS6KA1 (ribosomal protein S6 kinase A1)
- RPS6KA2 (ribosomal protein S6 kinase A2)
- RPS6KA3 (ribosomal protein S6 kinase A3)
- RPS6KA5 (ribosomal protein S6 kinase A5)
- VRK3 (VRK serine/threonine kinase 3)
